Transcription factor: FAM170A (family with sequence similarity 170 member A)
Species: Homo sapiens
Database: ChEA3 tissue library, lung
Content: genes co-expressed with the factor in samples of this tissue

Co-expressed genes (300):
RP1-107N3.1 RCC2P5 MTND6P20 RP11-515C16.1 TEDDM2P RP3-384D21.2 FGFR3P6 DEFB118 CRYGEP ODF4 RP11-179H18.8 RP11-379K17.2 RP11-138H8.4 RP11-191A15.4 RP11-928F19.3 AC107399.1 CTD-2089O24.2 RP11-19P22.6 APOOP3 AC010141.1 OR2L3 RNASE12 RP11-528A10.1 RP11-275N1.3 TAF9P1
TAF9P2 RP11-376N17.4 AC087163.3 OR4F1P RP11-864N7.1 RP11-31K23.1 DDX39AP1 RP11-787D11.1 RP11-118B18.3 RP11-252O18.2 BMI1P1 HNRNPRP2 RP11-790I12.3 AC092106.1 AC104389.31 RP11-164C12.1 RP11-66C24.1 MESTP4 RCC2P2 OR51B6 MRPS16P2 RP11-266L9.3 ELL2P2 MTND5P4 PDCL2P2
TLR12P RP11-18B16.1 RP11-98H4.1 ZC2HC1B RP11-813B8.1 RP11-640N20.9 OR13C2 RP11-159H20.3 HMGB3P27 DUX4L32 SLC25A31 BNIP3P19 OFD1P2Y RPS26P30 RP11-5N11.1 HSPD1P8 GS1-466O4.3 CCNQP1 GUCA1C DPRXP5 SNRPCP6 AC093106.6 OCM2 DUX4L45 DAQB-143M3.10
RP11-416K24.1 TBX22 RP11-366M4.8 GRXCR1 RPSAP7 MAGEB18 OSBPL9P1 BNIP3P8 BNIP3P38 E2F6P1 CH507-154B10.3 RP13-362E11.3 GCNT1P4 COX6CP2 RPL34P23 GEMIN2P2 BNIP3P13 CLRN2 RP11-641A6.8 OR51AB1P RP11-25J3.2 OR4D11 DDX55P1 CTD-2278I10.6 SOD1P1
OR6K5P RP11-46H11.2 MRGPRX1 RP11-90P5.1 GAPDHP50 DAP3P1 RP11-804F13.2 FRG2JP CCDC54 NDUFB8P1 EDDM3B OR4K12P OR5G5P GJA10 AC108059.4 CELA1 AP000889.1 BANF2 YWHABP1 FABP5P3 RP11-478H13.4 RPL7L1P9 RP11-375A20.1 OR5AZ1P AQP7P4
LRIT2 OR5C1 XRCC6P4 OR9K1P RP11-56M3.1 ABHD17AP7 SPMIP9 KB-1183D5.16 RPSAP35 OR13C5 AL672296.1 RP11-693I21.1 OFD1P3Y OR4H12P RP11-168J5.2 MTATP6P7 RP11-56P9.8 RP11-230C9.1 RP11-216P16.7 RP11-856M7.7 RP11-787P24.4 RP11-195B21.3 RP11-379J13.1 IGHVIII-11-1 GRXCR2
GSTM2P1 DEFB115 ASH2LP1 RP1-72A23.1 OR4A3P EIF4A1P8 AC114814.2 RP11-843B15.3 RP11-170L3.6 LARP1BP1 AC084121.17 RPLP0P1 FAM166AP10 MED28P4 RP11-220H4.6 SPMIP2 PF4V1 OR7E90P RCC2P6 OR6S1 RP11-313E19.1 ZNF736P10Y RP11-526I8.2 BSX HSD17B7P1
TMCC1P1 VN2R9P SAGE2P RP5-1046G13.2 TRIM77 HIGD1AP9 CST11 OR52B3P RP4-620E11.5 CTD-2509G16.1 TRIM51 RP11-249L21.2 EEF1A1P37 ACTRT2 OR5D15P RAB9B RP11-119H12.3 RP1-20N2.7 MTND5P7 HMGN1P18 RP11-12N13.1 RP11-368N21.1 SUMO2P4 CTC-260E6.9 RNF212B
NOP56P2 PRSS42P CTD-3073N11.7 CYP2AC1P CFC1 RP11-344L13.1 NOS2P2 HIGD1AP2 AC103563.4 HMGN1P17 RP11-451H23.1 RP11-588F10.1 OR7E89P RP11-313I2.13 FAM90A10 RP1-232L22__A.1 GCNT1P2 OR10H2 KRTAP7-1 NPM1P28 RP11-790I12.6 AC006116.22 AC006116.14 RP11-556G22.1 AP000445.2
Z83313.1 PPP1R10P1 VN1R80P RP11-420K14.2 LRRIQ4 OR5AP2 CTD-2377D24.2 CRIPTOP4 CDCA4P3 MTCO1P5 RP11-632K20.2 RP11-571I18.2 OR52E1 OR5K1 RP4-562J12.1 MTCYBP20 RP4-609E1.2 C5orf52 RP11-429P7.1 RP11-81B23.1 OR2W2P F9 RP11-305A4.5 MTCO3P35 OR5BE1P
DEFB126 RPL23AP4 OR2B2 NAT8 URAD CTB-88F18.2 EIF1P1 RP11-277J24.1 CELA3A HBQ1 RP11-155G14.1 OR2B6 RP11-336N8.2 HEMGN OR4A16 RP11-180P8.5 OR52A1 OR11J5P ZNF859P ENPP7P14 CMB9-14B22.1 SLC25A51P3 BMS1P13 TCP11X1 CDY1B
HSD17B3 LCE1D RP4-764D2.1 SLC35G4 RP11-163O19.11 RP11-667K14.8 RP11-633G11.1 TP53TG3E ELL2P1 TRIM10 RP11-713P14.1 C22orf42 AC009961.5 RP11-355K23B.1 RP11-793H4.1 PRR20A PRR20B PRR20D PRR20E OR2W3 PXT1 KRTAP19-3 RP11-693J15.3 RP11-630D6.1 DDX18P1
